Phenotype: increased CUT RNA level
Species: Schizosaccharomyces pombe
Database: PomBase single-locus phenotype annotations
Description: A cell phenotype observed in the vegetative growth phase of the life cycle in which the amount of transcribed  cryptic unstable trancripts (CUTs) measured in a cell is higher than normal.
Identifier: FYPO:0008148
Parent terms: is a increased non functional ncRNA level

Genes whose perturbation gives this phenotype (10):
- ago1 (argonaute): ago1delta (deletion, transcript expression level) PMID:29914874
- cid14 (TRAMP complex poly(A) polymerase subunit Cid14): cid14delta (deletion, transcript expression level) PMID:29914874
- dcr1 (dicer): dcr1delta (deletion, transcript expression level) PMID:29914874
- dis3 (3'-5' exoribonuclease subunit Dis3): dis3-54 (amino_acid_mutation, Not assayed or wild type, transcript expression level) PMID:29914874
- exo2 (exonuclease II Exo2): exo2delta (deletion, transcript expression level) PMID:29914874
- mtl1 (exosome RNA helicase subunit Mtl1): mtl1-17 (unknown, Not assayed or wild type, transcript expression level) PMID:25989903
- pab2 (poly(A)-binding protein Pab2): pab2delta (deletion, transcript expression level) PMID:25989903; pab2delta (deletion, transcript expression level) PMID:29914874
- rdp1 (RNA-directed RNA polymerase (RDRC) Rdp1): rdp1delta (deletion, transcript expression level) PMID:29914874
- red1 (protein Red1): red1delta (deletion, transcript expression level) PMID:25989903
- rrp6 (exosome 3'-5' exoribonuclease subunit Rrp6): rrp6delta (deletion, transcript expression level) PMID:25989903; rrp6delta (deletion, transcript expression level) PMID:29914874; rrp6-ts32 (unknown, Not assayed or wild type, transcript expression level) PMID:29914874
